# positive regulation of osteoblast differentiation

Organism: Bos taurus
Source: Gene Ontology annotations
Aspect: biological process
Evidence codes: IBA biological aspect of ancestor; IEA electronic annotation; ISS sequence or structural similarity

Any process that activates or increases the frequency, rate or extent of osteoblast differentiation.

Genes annotated directly (6):
- GDF10 (growth differentiation factor 10): involved in, IBA
- PPP3CA (protein phosphatase 3 catalytic subunit alpha): involved in, ISS
- BMP4 (bone morphogenetic protein 4): involved in, IEA; ISS
- MEF2C (myocyte enhancer factor 2C): involved in, ISS
- LTF (lactotransferrin): involved in, ISS
- OXTR (oxytocin receptor): involved in, ISS; IEA

Genes annotated directly: involved in, IEA (25):
- BMP6 (bone morphogenetic protein 6)
- BMP7 (bone morphogenetic protein 7)
- BMPR1B (bone morphogenetic protein receptor type 1B)
- BMPR2 (bone morphogenetic protein receptor type 2)
- CCN4 (cellular communication network factor 4)
- CNR2 (cannabinoid receptor 2)
- CTNNBIP1 (catenin beta interacting protein 1)
- DDR2 (discoidin domain receptor tyrosine kinase 2)
- DNAI3 (dynein axonemal intermediate chain 3)
- FBN2 (fibrillin 2)
- FBXO5 (F-box protein 5)
- IGF1 (insulin like growth factor 1)
- IL6ST (interleukin 6 cytokine family signal transducer)
- ILK (integrin linked kinase)
- LRP3 (LDL receptor related protein 3)
- LRP5 (LDL receptor related protein 5)
- NELL1 (neural EGFL like 1)
- PRKD1 (protein kinase D1)
- PRMT3 (protein arginine methyltransferase 3)
- RUNX2 (RUNX family transcription factor 2)
- SMAD5 (SMAD family member 5)
- SUCO (SUN domain containing ossification factor)
- TP63 (tumor protein p63)
- WNT4 (Wnt family member 4)
- YAP1 (Yes1 associated transcriptional regulator)

Identifier: GO:0045669
Synonyms: up regulation of osteoblast differentiation; up-regulation of osteoblast differentiation; upregulation of osteoblast differentiation
Parent terms: is a positive regulation of cell differentiation; is a regulation of osteoblast differentiation
Regulates: positively regulates osteoblast differentiation
